lbe (ladybird early)
Drosophila melanogaster, TFLink, small- and large-scale evidence

Targets (29):
- Ank2 (Ankyrin 2)
- Ank2-RH
- app (approximated)
- CaMKII (Calcium/calmodulin-dependent protein kinase II)
- CG11357 (uncharacterized protein)
- CG13390 (uncharacterized protein)
- CG13390-RA
- CG17294 (uncharacterized protein)
- CG31098 (uncharacterized protein)
- CG32100 (uncharacterized protein)
- CG32243 (uncharacterized protein)
- CG32377-RA
- CG5611 (uncharacterized protein)
- CG8132 (uncharacterized protein)
- CHMP2B (Charged multivesicular body protein 2b)
- eve (even skipped)
- Gapdh2 (Glyceraldehyde 3 phosphate dehydrogenase 2)
- Glyp (Glycogen phosphorylase)
- Hsp27 (Heat shock protein 27)
- Ip6k (Inositol hexakisphosphate kinase)
- l(2)k01209 (lethal (2) k01209)
- lama (lamina ancestor)
- lbe (ladybird early)
- Mtl (Mig-2-like)
- RpL34b (Ribosomal protein L34b)
- RpS3A (Ribosomal protein S3A)
- Tcs5 (Threonyl-carbamoyl synthesis 5)
- Tina-1 (Troponin C-akin-1)
- zfh2 (Zn finger homeodomain 2)
